Organism: Homo sapiens
Source: Enrichr library Rummagene signatures
Set type: gene sets mined from supplementary tables of open-access papers
Resource: https://rummagene.com/

Labelled up (1666):
AAGAB AAMP AARS1 ABCF2 ABCF2-H2BK1 ABHD14A ABHD17A ABI3 ABRACL ABRAXAS1 ACAA2 ACADM ACAT1 ACO2 ACOT8 ACP5 ACSL5 ACSS1 ACTN4 ACTR2 ACTR3 ACTR6 ADA ADAR ADD3
ADGRG1 ADSL ADTRP AGA AGK AGTRAP AHCY AHCYL1 AHSA1 AIDA AIFM1 AK2 AKR1A1 AKR7A2 AKR7A3 AKR7L AKT1 ALDH18A1 ALDH9A1 ALDOA ALG1 ALG1L2 ALG3 ALG5 ALG8
ALOX5AP ANAPC11 ANAPC16 ANAPC5 ANP32A ANP32B ANP32CP ANP32E ANTKMT ANXA2 ANXA2P2 ANXA4 ANXA5 ANXA6 AOAH AP1S1 AP1S2 AP2B1 AP2M1 AP2S1 AP3S1 APEH APMAP APOBEC3B APOBEC3D
APOBEC3F APOBEC3G APOBEC3H APOL1 APOL2 ARF3 ARL1 ARL2 ARL5A ARL6IP5 ARL6IP6 ARMC6 ARPC1B ARPC2 ARPC3 ARPC4 ARPC5 ARPC5L ARRDC3 ASAH1 ASCC1 ASH2L ATF1 ATG3 ATIC
ATOX1 ATP1A1 ATP2B4 ATP5F1B ATP5F1C ATP5F1D ATP5F1E ATP5F1EP2 ATP5IF1 ATP5MC1 ATP5MC2 ATP5MC3 ATP5ME ATP5MF ATP5MJ ATP5MK ATP5PB ATP5PD ATP5PF ATP5PO ATP6AP2 ATP6V0B ATP6V0E1 ATP6V0E2 ATP6V1D
ATP6V1F ATPAF1 ATRAID AURKAIP1 AZI2 B3GNT2 B4GALT3 BABAM1 BABAM2 BAG1 BANF1 BATF BAX BBLN BCL2 BCL2L1 BCL2L12 BCL2L13 BEX3 BID BIN1 BIN2 BLCAP BLOC1S1 BLVRA
BMI1 BOLA3 BORCS7 BORCS8 BRK1 BSG BST2 BZW2 C1GALT1 C1QBP CA5B CACYBP CALCOCO2 CALHM6 CALM2 CALM3 CALR CANX CAP1 CAPG CAPN1 CAPN2 CAPNS1 CAPZB CASP1
CASP4 CASP5 CASP6 CASP7 CAT CBFB CBR1 CBX1 CBX3 CCDC107 CCDC124 CCDC167 CCDC32 CCDC85B CCDC90B CCNB1IP1 CCT3 CCT5 CCT6A CCT7 CCT8 CD164 CD2 CD244 CD27
CD300A CD320 CD38 CD3D CD3E CD3G CD48 CD52 CD53 CD63 CD68 CD69 CD74 CD79B CD81 CD8A CD8B CD8B2 CD96 CDC25B CDC26 CDC37 CDC42 CDC42EP3 CDK2AP2
CDK4 CDKN1C CDKN2D CENPK CENPX CERKL CERS2 CERS4 CFAP298 CFAP97 CFDP1 CFL1 CFLAR CFP CHCHD1 CHCHD10 CHCHD2 CHCHD2P9 CHCHD3 CHCHD5 CHID1 CHMP2A CHMP4B CHMP4BP1 CHMP5
CHP1 CHST12 CHST2 CHTF8 CIAO2A CINP CISH CITED4 CKLF CKS1B CKS2 CLIC3 CLN6 CLNS1A CLPP CLPTM1L CLSTN3 CMC1 CMC2 CMPK2 CMSS1 CMTM3 CNDP2 CNIH1 CNN2
CNPY2 CNPY3 COA3 COA4 COA5 COA6 COA8 COASY COG4 COMMD1 COMMD3 COMMD3-BMI1 COMMD4 COMMD7 COMMD8 COMT COPB2 COPE COPS5 COPS6 COPS9 COPZ1 COQ4 CORO1A CORO1B
COTL1 COX11 COX14 COX16 COX17 COX5A COX5B COX6A1 COX6B1 COX6C COX7A2 COX7A2L COX7A2P2 COX7C COX8A COXFA4 CPNE3 CREB3 CREBL2 CRELD1 CRELD2 CRLS1 CRTAP CSK CSRP1
CST3 CST7 CSTB CTBS CTDNEP1 CTNNBL1 CTSC CTSD CTSG CTSH CTSS CTSW CTSZ CUEDC2 CUX1 CWC27 CX3CR1 CXXC5 CYB561A3 CYB5A CYB5B CYB5R4 CYBA CYBC1 CYC1
CYFIP2 CYP4V2 CYRIB DACT1 DAD1 DARS1 DBI DBNL DCAF11 DCAF13 DCK DCPS DCTD DCTN2 DCTN3 DCTPP1 DDOST DDRGK1 DDT DDTL DDX41 DDX60 DECR1 DEFA5 DEK
DENND2D DENR DERA DERPC DEXI DGUOK DHFR DHFR2 DHPS DHRS4 DHRS4L1 DHRS4L2 DHRS7 DMAC1 DNAJB11 DNAJC1 DNAJC10 DNASE2 DNPH1 DOK2 DPH5 DPM2 DPM3 DPP3 DPP4
DPY30 DRAP1 DRC2 DRG1 DSTN DTX3L DTYMK DUSP1 DUSP22 DUSP23 DUT DYNC1I2 DYNLL1 DYNLRB1 EAF2 EBAG9 EBNA1BP2 EBPL ECH1 ECHDC1 ECHS1 ECI1 EDEM2 EDF1 EEF1E1
EFCAB14 EFHD2 EGLN1 EID1 EIF2AK1 EIF2AK2 EIF2S1 EIF2S2 EIF2S3 EIF2S3B EIF3H EIF3I EIF3J EIF3K EIF4E3 EIF4EBP2 EIF6 ELANE ELAVL1 ELF4 ELOB ELOF1 ELP5 ELP6 EMB
EMC4 ENO1 ENO3 ENSA ENY2 EPRS1 EPSTI1 ERAP1 ERGIC1 ERGIC2 ERH ERI3 ERP29 ERP44 ESYT1 ESYT2 ETFA ETFB ETHE1 EVI2B EXOC5 EXOSC1 EXOSC5 FAABTP FABP5
FABP5P3 FAM120A FAM13A FAM162A FAM174C FAM204A FAM89B FARSA FARSB FBXL8 FBXO6 FBXW5 FCER1G FCF1 FCGR3A FCGR3B FCN1 FCN2 FCRL3 FCRL5 FCRL6 FDFT1 FDPS FERMT3 FGFR1OP2
FGR FH FIBP FKBP11 FKBP1A FKBP1C FKBP2 FKBP3 FKBP5 FLI1 FLOT2 FOS G6PC3 GABARAP GABARAPL2 GADD45GIP1 GALM GALNT2 GAPDH GART GATD3 GBP1 GBP2 GBP3 GBP5
GCH1 GDE1 GDI2 GEMIN7 GET3 GFER GFUS GGCT GHDC GHITM GIMAP1 GIMAP4 GIMAP6 GLIPR1 GLIPR2 GLMP GLO1 GLOD4 GLRX GLRX3 GLRX5 GLT8D1 GLTP GLYR1 GMDS
GMFG GMPR2 GNAI2 GNB1 GNB2 GNG2 GNG5 GNG5B GNPDA1 GNPTAB GNS GOT2 GPI GPR160 GPR171 GPS1 GPX1 GPX7 GRHPR GRK6 GRN GRSF1 GSDMD GSK3A GSR
GSTK1 GSTO1 GSTP1 GTF3A GTF3C6 GZMA GZMB GZMH GZMK GZMM H1-0 H1-2 H2AC25 H2AZ1 H2AZ2 H2BC13 H3-3A H3-5 HACD4 HADH HADHB HAGH HAT1 HAUS1 HAX1
HBA1 HBA2 HBE1 HCFC1R1 HCK HCLS1 HCST HDAC1 HDAC2 HDDC2 HDDC3 HDGF HDHD2 HDHD5 HELZ2 HENMT1 HERC3 HERC6 HEXB HIBADH HIGD1A HIGD2A HIGD2B HIKESHI HINT1
HINT2 HLA-DRB1 HLA-DRB3 HLA-DRB4 HLA-DRB5 HM13 HMG20B HMGA1 HMGN1 HMGN2 HMOX1 HMOX2 HNRNPA2B1 HNRNPA3 HNRNPC HNRNPCL1 HNRNPCL2 HNRNPCL4 HNRNPH3 HNRNPM HNRNPR HOPX HPF1 HPRT1 HPS3
HSD17B12 HSD17B4 HSP90B1 HSP90B2P HSPA5 HSPA8 HSPB1 HSPD1 HSPE1 HTATIP2 HTATSF1 IAH1 IARS2 IBTK ICAM2 ICE2 ICMT IDH2 IER3IP1 IFI27 IFI27L1 IFI27L2 IFI30 IFI35 IFI44
IFI44L IFIH1 IFIT1 IFIT1B IFIT3 IFITM1 IFITM2 IFITM3 IFNGR2 IFT52 IGBP1 IGBP1C IGLL1 IGLL5 IL10RB IL12RB1 IL2RA IL2RB IL2RG ILK ILRUN IMMP1L IMPDH1 IMPDH2 ING4
IPO4 IQGAP1 IRF2 IRF7 ISG15 ISG20 ISOC2 ITGA4 ITGAM ITGB1 ITGB1BP1 ITGB2 ITGB7 ITM2A ITM2C ITPA ITPK1 JCHAIN JKAMP JOSD2 JPT1 JTB KARS1 KDELR1 KDELR2
KDSR KHDRBS1 KIAA0040 KIAA0930 KIAA2013 KLF10 KLF6 KLHDC3 KLRC4-KLRK1 KLRD1 KLRG1 KLRK1 KRCC1 KRTCAP2 KTI12 LAG3 LAMP2 LAMP3 LAMTOR1 LAMTOR2 LAP3 LASP1 LBHD1 LCMT1 LCP1
LDHA LDHB LETMD1 LGALS1 LGALS3 LGALS3BP LGALS9 LGALS9B LGALS9C LIME1 LIMS1 LIPA LMAN1 LMAN2 LPAR6 LPCAT1 LPXN LRP10 LRRC61 LSM1 LSM10 LSM12 LSM4 LSM5 LSM6
LSM7 LTA4H LY6E LY75 LY75-CD302 LYAR LYPLA1 LYPLA2 LYRM1 LYRM4 LZIC M6PR MACROH2A1 MAD2L1 MAD2L2 MAGED2 MAGOHB MAL MAN1A1 MAP2K2 MAPK1 MAPK9 MAPKAPK3 MARK2 MAT2B
MATK MCM3 MCM4 MCM5 MCRIP1 MCTS1 MDFIC MDH1 ME2 MEA1 MEAF6 MED25 METTL23 METTL5 MFF MFHAS1 MFSD1 MGAT1 MGMT MGST3 MICOS10 MICOS13 MIEN1 MIF MITD1
MLEC MNAT1 MNDA MOCS2 MPC2 MPDU1 MPG MPHOSPH6 MPI MPV17 MRPL1 MRPL11 MRPL12 MRPL14 MRPL15 MRPL18 MRPL21 MRPL23 MRPL24 MRPL28 MRPL34 MRPL36 MRPL37 MRPL40 MRPL43
MRPL48 MRPL51 MRPL52 MRPL53 MRPS11 MRPS12 MRPS15 MRPS18C MRPS23 MRPS31 MRPS33 MRPS34 MRPS5 MRPS6 MS4A7 MSN MSRB1 MT1X MT2A MTCH2 MTERF1 MTHFD1 MTHFS MTIF3 MTLN
MVP MX1 MX2 MYB MYCBP MYD88 MYDGF MYG1 MYL12A MYL12B MYL6 MYL6B MYO1F MYO1G MZB1 NAA11 NAA38 NABP2 NADK NAPA NARF NASP NAXE NBDY NBR1
NCAPD2 NCKAP1L NDRG3 NDUFA1 NDUFA10 NDUFA11 NDUFA12 NDUFA13 NDUFA2 NDUFA7 NDUFA8 NDUFA9 NDUFAB1 NDUFAF2 NDUFAF3 NDUFAF8 NDUFB1 NDUFB10 NDUFB2 NDUFB3 NDUFB4 NDUFB5 NDUFB6 NDUFB7 NDUFB8
NDUFB9 NDUFC2 NDUFC2-KCTD14 NDUFS4 NDUFS5 NDUFS6 NDUFS7 NDUFS8 NEDD8 NEK7 NELFB NGLY1 NHEJ1 NHERF1 NHP2 NIPSNAP1 NIT2 NKG7 NME1 NME1-NME2 NME2 NME2P1 NME4 NMI NMRAL1
NNT NOP10 NPC2 NPDC1 NPM1 NPM3 NPTN NQO2 NRDC NSA2 NSFL1C NSMCE1 NT5C NT5C3A NT5DC1 NTAN1 NTPCR NUB1 NUCB1 NUCB2 NUDC NUDCD2 NUDT1 NUDT2 NUDT22
NUDT5 NUP42 NUTF2 OARD1 OAS1 OAS2 OAS3 OASL OAZ1 OAZ2 OCIAD1 OCIAD2 OGDH OLA1 OMA1 OPTN ORC3 ORC4 ORMDL2 OS9 OST4 OSTC OSTF1 OSTM1 OXA1L
OXCT1 P2RX5 P4HB PA2G4 PAFAH1B3 PAICS PAK2 PANK2 PAPSS1 PARK7 PARN PARP1 PARP12 PARP16 PARP4 PARP9 PARVB PATL2 PCBP1 PCED1B PCGF5 PCID2 PCK2 PCMT1 PCNA
PCNP PDAP1 PDCD10 PDCD2 PDCD5 PDCD6 PDE6D PDHA1 PDIA3 PDIA4 PDIA6 PDLIM1 PDLIM2 PDS5A PDXK PEA15 PEBP1 PEF1 PEPD PFDN1 PFDN4 PFKP PFN1 PGAM1 PGAM4
PGAM5 PGD PGLS PHB1 PHF11 PHPT1 PI4K2B PIGK PIGP PIGY PIK3AP1 PIM1 PIN1 PIP4K2A PITPNA PITPNB PKM PLAC8 PLEK PLEKHF2 PLEKHJ1 PLGRKT PLPBP PLPP5 PLSCR1
PLSCR3 PMAIP1 PMVK PNKD PNP POC1B POLD2 POLD4 POLE4 POLR1D POLR2E POLR2F POLR2G POLR2H POLR2L POMP POP5 PPA1 PPA2 PPIA PPIB PPID PPIE PPIL3 PPM1G
PPP1CA PPP1CC PPP1R14B PPP1R7 PPP2CB PPP2R5D PPP3CB PPP4C PPT1 PRAF2 PRCP PRDM1 PRDX1 PRDX2 PRDX3 PRDX4 PRDX5 PRDX6 PREB PRELID1 PRF1 PRKACA PRKAG1 PRMT1 PRMT2
PRMT5 PRPS2 PRPSAP1 PRR13 PRR5 PRR5L PRSS23 PSAP PSENEN PSMA2 PSMA3 PSMA4 PSMA5 PSMA6 PSMA7 PSMB1 PSMB10 PSMB2 PSMB6 PSMC4 PSMC5 PSMD1 PSMD10 PSMD13 PSMD14
PSMD2 PSMD4 PSMD8 PSMD9 PSME1 PSME2 PSME3IP1 PSMF1 PSMG1 PSMG4 PTDSS1 PTEN PTGER2 PTGES2 PTGR3 PTMS PTP4A2 PTPA PTPMT1 PTPN18 PTPN2 PTPN22 PTPN9 PTPRC PTPRCAP
PTPRF PTRHD1 PTTG1 PTTG2 PTTG3P PYCARD PYCR2 PYHIN1 QDPR RAB10 RAB11A RAB27A RAB29 RAB37 RAB4B RAB5B RAB7A RAC2 RAD51C RALB RALBP1 RALY RAN RANBP1 RANGRF
RAP1A RB1 RBBP7 RBCK1 RBIS RBX1 RCC1 RDH11 RECQL REEP5 REPIN1 RER1 REXO2 RFC4 RFXANK RGS19 RGS3 RHOA RHOB RHOC RHOT1 RIGI RINL RNASEH2B RNASEH2C
RNASEK RNF167 RNF181 RNF187 RNF31 RNPEP ROMO1 RPA1 RPA2 RPA3 RPAP3 RPIA RPL12 RPL17 RPL22L1 RPL23 RPL23A RPL26 RPL26L1 RPL27 RPL28 RPL36A RPL36AL RPL38 RPL39
RPN1 RPN2 RPP25L RPS15 RPS15A RPS21 RPS24 RPS27L RPS6KA1 RPS6KA4 RPUSD3 RRAGC RRAS RRM2 RSAD1 RSAD2 RSU1 RTCB RTF2 RTN3 RTRAF RUVBL1 RUVBL2 RWDD1 RWDD4
S100A10 S100A11 S100A4 S100A6 SAE1 SAMD3 SAMD9L SAMHD1 SAMM50 SARNP SCAMP2 SCP2 SDF2L1 SDF4 SDHAF3 SDHC SDHD SEC11A SEC11C SEC13 SEC31A SEC61A1 SEC61B SEC61G SEL1L3
SELENOF SELENOH SELENOS SELL SELPLG SEM1 SEPTIN2 SEPTIN6 SEPTIN7 SERF2 SERGEF SERPINA1 SERPINB1 SERPINB6 SET SETD3 SETSIP SF3A3 SF3B6 SFT2D1 SH3BGRL SH3BGRL3 SH3BP1 SH3BP5 SHFL
SHISA5 SHMT2 SIGMAR1 SIRPB1 SIRPG SIRT2 SIT1 SKA2 SKIC8 SKP1 SLA2 SLAIN2 SLAMF6 SLAMF7 SLC25A11 SLC25A20 SLC25A46 SLC25A5 SLC35A4 SLC35B2 SLC35D2 SLC38A10 SLC39A1 SLC39A3 SLC39A8
SLC40A1 SLC46A3 SLC50A1 SLC66A3 SLX9 SMARCB1 SMIM11 SMIM20 SMIM29 SMIM30 SMS SNAP23 SNAP29 SNAPIN SND1 SNF8 SNRNP25 SNRPC SNRPD2 SNRPD3 SNRPE SNRPF SNRPN SNURF SNX1
SNX15 SNX17 SNX3 SNX32 SNX5 SNX6 SOCS2 SOD1 SP100 SP110 SP140 SP140L SPACDR SPAG7 SPATS2L SPCS1 SPCS2 SPG21 SPI1 SPN SPON2 SQOR SREBF2 SRF SRI
SRM SRP14 SSBP1 SSBP4 SSNA1 SSR1 SSR2 SSR3 SSRP1 SSU72 ST6GAL1 STAMBP STARD3NL STAT1 STAT2 STIP1 STK16 STMN1 STMP1 STN1 STOM STOML2 STRADB STT3A STUB1
STX8 SUB1 SUCLG1 SUCLG2 SUGT1 SUMO2 SUPT20H SUPT4H1 SUZ12 SVBP SYNGR2 SYTL3 TADA3 TAF10 TAF12 TAGLN2 TALDO1 TAPBPL TARS1 TATDN1 TAX1BP3 TBC1D1 TBCA TBCB TBX21
TCEA1 TCEA3 TCEAL8 TCL1A TCTA TESC TEX264 TFDP1 TFDP3 THAP4 THEMIS THOC3 THOC6 THOC7 THYN1 TIGIT TIMM13 TIMM8B TIMMDC1 TIMP1 TKFC TLN1 TM2D1 TM7SF3 TMBIM4
TMBIM6 TMCO1 TMED10 TMED2 TMED3 TMED9 TMEM101 TMEM106C TMEM123 TMEM126B TMEM141 TMEM147 TMEM14B TMEM14C TMEM14DP TMEM14EP TMEM160 TMEM18 TMEM205 TMEM208 TMEM218 TMEM230 TMEM250 TMEM256 TMEM258
TMEM35B TMEM42 TMEM59 TMOD3 TMSB10 TMX1 TMX2 TNFSF10 TNFSF12 TNFSF12-TNFSF13 TOB1 TOMM5 TOMM6 TOR1A TOR2A TOR3A TPD52 TPD52L2 TPM3 TPP1 TPRKB TPST2 TRADD TRAFD1 TRAK2
TRAM1 TRANK1 TRAPPC1 TRAPPC3 TRAPPC5 TRAPPC6A TREX1 TRIM14 TRIM25 TRIM35 TRIM69 TRMT112 TRPV2 TSEN15 TSLIG1 TSPAN17 TSPAN31 TSR3 TSTD1 TTC1 TTC38 TUBA1B TWF2 TXN TXN2
TXNDC12 TXNDC15 TXNDC17 TXNDC5 TXNL1 TXNL4A TXNRD1 TYMP TYROBP TZMP1 UAP1 UBA2 UBA3 UBA5 UBB UBE2D2 UBE2E1 UBE2J1 UBE2K UBE2L3 UBE2L5 UBE2L6 UBE2M UBE2V2 UBL5
UBL7 UBQLN2 UBR7 UBXN1 UCHL3 UCHL5 UCP2 UFC1 UFD1 UGCG UGP2 UNC45A UNC50 UNC93B1 UPP1 UQCC2 UQCR10 UQCR11 UQCRB UQCRC1 UQCRC2 UQCRFS1 UQCRFS1P1 UQCRH UQCRHL
UQCRQ URM1 UROD USB1 USO1 USP18 USP41P VAMP4 VAMP5 VAMP8 VASP VAT1 VDAC1 VDAC2 VDAC3 VIM VKORC1 VMP1 VPS26B VPS26C VPS35 VPS35L VPS36 VPS72 VRK3
VSIR VTI1B WARS1 WASHC3 WBP1L WDR1 WDR54 WDR77 WDR83OS WRNIP1 XAF1 XBP1 XPOT XRCC1 XRCC5 XTBD1 YARS1 YBX1 YBX3 YIF1A YIF1B YIPF1 YWHAE YWHAH YWHAQ
ZBP1 ZCRB1 ZDHHC2 ZDHHC3 ZFAND1 ZMAT5 ZNF277 ZNF512 ZNF524 ZNF585A ZNF585B ZNF664 ZNF688 ZNHIT1 ZSWIM7 ZYX

Gene list: PMC4636226-pone.0141171.s004.xls-Genes UP mRNA-Unnamed 21
Study: PMC4636226
